oxidoreductase activity, acting on CH or CH2 groups, disulfide as acceptor
Gallus gallus, Gene Ontology annotations

Catalysis of an oxidation-reduction (redox) reaction in which a CH2 group acts as a hydrogen or electron donor and reduces a disulfide group.

Identifier: GO:0016728
Synonyms: oxidoreductase activity, acting on CH or CH2 groups, disulphide as acceptor
Parent terms: is a oxidoreductase activity, acting on CH or CH2 groups
Child terms with annotated genes: vitamin-K-epoxide reductase (warfarin-sensitive) activity (2); ribonucleoside-diphosphate reductase activity (3)
Aspect: molecular function
Evidence codes: IEA electronic annotation

Genes annotated directly (2):
- VKORC1 (vitamin K epoxide reductase complex, subunit 1): enables, IEA
- VKORC1L1 (vitamin K epoxide reductase complex subunit 1 like 1): enables, IEA

Further genes annotated to more specific terms (3):
RRM2, RRM2B, RRM1
